cardiac cell fate determination
Macaca mulatta, Gene Ontology annotations

The process involved in cardiac cell fate commitment. Once determination has taken place, a cell becomes committed to differentiate down a particular pathway regardless of its environment.

Identifier: GO:0060913
Parent terms: is a cell fate determination; part of cardiac cell fate commitment
Aspect: biological process
Evidence codes: IEA electronic annotation

Genes annotated directly (3):
- ISL1 (ISL LIM homeobox 1): involved in, IEA
- MESP1 (mesoderm posterior bHLH transcription factor 1): involved in, IEA
- SOX17 (SRY-box transcription factor 17): involved in, IEA
